multiple endocrine neoplasia
Homo sapiens, GenCC gene-disease validity submissions

Identifier: MONDO:0017169

Genes (2):
- CDKN1B (cyclin dependent kinase inhibitor 1B): strong (autosomal dominant, G2P) PMID:17030811 PMID:30990521
- CDKN2B (cyclin dependent kinase inhibitor 2B): limited (autosomal dominant, Ambry Genetics)
